Organism: Bos taurus
Source: Gene Ontology annotations
Aspect: molecular function
Evidence codes: IEA electronic annotation; ISS sequence or structural similarity

Genes annotated directly (2):
- APELA: enables, IEA
- APLN: enables, IEA; ISS

GO term: apelin receptor binding
Binding to an apelin receptor.
Identifier: GO:0031704
Synonyms: APJ receptor binding
Parent terms: is a neuropeptide receptor binding
